# protein-containing complex binding

Organism: Escherichia coli K-12
Source: Gene Ontology annotations
Aspect: molecular function
Evidence codes: IDA direct assay; IEA electronic annotation

Binding to a macromolecular complex.

Genes annotated directly (4):
- mazE (antitoxin of the MazF-MazE toxin-antitoxin system MazE): enables, IDA PMID:12718874
- mazF (endoribonuclease toxin MazF): enables, IDA PMID:12718874
- tolB (Tol-Pal system periplasmic protein TolB): enables, IDA PMID:12054823
- yfgM (ancillary SecYEG translocon subunit): enables, IDA PMID:24855643; IEA

Further genes annotated to more specific terms (48):
- der (50S ribosomal subunit stability factor)
- rsfS (ribosomal silencing factor RsfS)
- infA (translation initiation factor IF-1)
- yciH (putative translation factor)
- tig (trigger factor)
- yjgA (putative ribosome biogenesis factor YjgA)
- yqjD (ribosome- and membrane-associated DUF883 domain-containing protein YqjD)
- obgE (GTPase ObgE)
- secA (protein translocation ATPase)
- rplL (50S ribosomal subunit protein L12)
- bipA (50S ribosomal subunit assembly factor BipA)
- rpmA (50S ribosomal subunit protein L27)
- IF-2
- rimM (ribosome maturation factor RimM)
- rbbA (ribosome-associated ATPase)
- ratA (ribosome association toxin RatA)
- rsmA (16S rRNA (A(1518)/A(1519))-N(6)-dimethyltransferase)
- def (peptide deformylase)
- frr (ribosome-recycling factor)
- prfA (peptide chain release factor RF1)
- hflX (ribosome rescue factor HflX)
- ychF (redox-responsive ATPase YchF)
- yhbY (ribosome assembly factor YhbY)
- yoeB (ribosome-dependent mRNA interferase toxin YoeB)
- rplJ (50S ribosomal subunit protein L10)
- hslR (heat shock protein Hsp15)
- uup (ATP-binding protein Uup)
- hpf (ribosome hibernation-promoting factor)
- lepA (30S ribosomal subunit biogenesis factor LepA)
- era (30S ribosomal subunit maturation GTPase Era)
- ygaM (tail-anchored inner membrane protein YgaM)
- rlmH (23S rRNA m(3)psi1915 methyltransferase)
- ettA (energy-dependent translational throttle protein EttA)
- sra (ribosome-associated protein Sra)
- elaB (tail-anchored inner membrane protein ElaB)
- rmf (ribosome modulation factor)
- infC (translation initiation factor IF-3)
- rluD (23S rRNA pseudouridine(1911/1915/1917) synthase)
- relE (mRNA interferase toxin RelE)
- arfA (alternative ribosome-rescue factor A)
- yhaV (ribosome-dependent mRNA interferase toxin YhaV)
- ftsY (signal recognition particle receptor)
- rbfA (30S ribosome binding factor)
- yafO (ribosome-dependent mRNA interferase toxin YafO)
- raiA (ribosome-associated inhibitor A)
- yafQ (ribosome-dependent mRNA interferase toxin YafQ)
- EF-P
- arfB (peptidyl-tRNA hydrolase, ribosome rescue factor)

Identifier: GO:0044877
Synonyms: protein complex binding
Parent terms: is a binding
Child terms with annotated genes: ribonucleoprotein complex binding (48)
